Organism: Rattus norvegicus
Source: Gene Ontology annotations
Aspect: biological process
Evidence codes: IMP mutant phenotype; ISO sequence orthology

Genes annotated directly (3):
- Ephb1 (Eph receptor B1): involved in, IMP PMID:28276447
- Ephb2 (Eph receptor B2): involved in, IMP PMID:28276447
- Phox2b (paired-like homeobox 2b): acts upstream of or within, ISO

Further genes annotated to more specific terms (2):
Ttbk2, Plxna2

GO term: hindbrain tangential cell migration
The migration of a cell in the hindbrain in which cells move orthogonal to the direction of radial migration.
Identifier: GO:0021934
Parent terms: is a cell migration in hindbrain
Child terms with annotated genes: cerebellar granule cell precursor tangential migration (2)
